cytoskeleton of presynaptic active zone
Rattus norvegicus, Gene Ontology annotations

The specialized cytoskeletal matrix of the presynaptic active zone. It has specialized functions in organizing synaptic events such as immobilisation or translocation of synaptic vesicles, and assembling active zone components. It is believed to form a molecular scaffold that organizes neurotransmitter release sites.

Identifier: GO:0048788
Synonyms: active zone cytomatrix; pre-synaptic cytoskeletal matrix assembled at active zones; presynaptic cytomatrix assembled at active zones; presynaptic cytoskeletal matrix; presynaptic cytoskeletal matrix assembled at active zones
Parent terms: is a cortical cytoskeleton; is a presynaptic cytoskeleton; part of presynaptic active zone cytoplasmic component
Aspect: cellular component
Evidence codes: IBA biological aspect of ancestor; IDA direct assay; IEA electronic annotation

Genes annotated directly (2):
- Bsn (bassoon (presynaptic cytomatrix protein)): is active in, IBA | located in, IDA PMID:11596050; IDA (part of hippocampal neuron) PMID:9679147; IEA
- Pclo (piccolo (presynaptic cytomatrix protein)): is active in, IBA | located in, IDA PMID:11596050; IEA
